# Ductal cell, Pancreas, Pancreatic Cancer

Organism: Homo sapiens
Source: CellMarker 2.0
Tissue: Pancreas
Condition: Pancreatic Cancer

Marker genes (5):
- CFTR (CF transmembrane conductance regulator): review (PMID 34875393)
- HNF1B (HNF1 homeobox B): review (PMID 34875393)
- KRT19 (keratin 19): review (PMID 34875393)
- SLC4A4 (solute carrier family 4 member 4): review (PMID 34875393)
- SOX9 (SRY-box transcription factor 9): review (PMID 34875393)

Cell Ontology: CL:0002079
Papers: On the Origin of Pancreatic Cancer: Molecular Tumor Subtypes in Perspective of Exocrine Cell Plasticity. Cellular and molecular gastroenterology and hepatology 2021 (PMID 34875393)
